GO term: Flemming body
Species: Sus scrofa
Database: Gene Ontology annotations
Description: A cell part that is the central region of the midbody characterized by a gap in alpha-tubulin staining. It is a dense structure of antiparallel microtubules from the central spindle in the middle of the intercellular bridge.
Identifier: GO:0090543
Parent terms: is a cellular anatomical structure; part of midbody
Aspect: cellular component
Evidence codes: IEA electronic annotation; ISS sequence or structural similarity

Genes annotated directly (1):
- ARF6 (ADP ribosylation factor 6): located in, ISS; IEA

Genes annotated directly: located in, IEA (12):
- BIRC6 (baculoviral IAP repeat containing 6)
- CAPG (capping actin protein, gelsolin like)
- CEP55 (centrosomal protein 55)
- CNTRL (centriolin)
- EXOC1 (exocyst complex component 1)
- EXOC2 (exocyst complex component 2)
- KIF23 (kinesin family member 23)
- MICAL3 (microtubule associated monooxygenase, calponin and LIM domain containing 3)
- NUP62 (nucleoporin 62)
- PDCD6IP (programmed cell death 6 interacting protein)
- VPS4A (vacuolar protein sorting 4 homolog A)
- VPS4B (vacuolar protein sorting 4 homolog B)
